Organism: Homo sapiens
Source: Harmonizome dataset HMDB Metabolites of Enzymes
Set type: metabolite
Association: protein-metabolite associations by manual literature curation
Measurement: association by literature curation

Genes (34):
- PNPLA3 (patatin like domain 3, 1-acylglycerol-3-phosphate O-acyltransferase)
- DGAT2 (diacylglycerol O-acyltransferase 2)
- CES1 (carboxylesterase 1)
- P4HB (prolyl 4-hydroxylase subunit beta)
- LIPA (lipase A, lysosomal acid type)
- APOC3 (apolipoprotein C3)
- PLB1 (phospholipase B1)
- MOGAT2 (monoacylglycerol O-acyltransferase 2)
- APOA1 (apolipoprotein A1)
- APOE (apolipoprotein E)
- PNLIPRP2 (pancreatic lipase related protein 2 (gene/pseudogene))
- LIPF (lipase F, gastric type)
- LPL (lipoprotein lipase)
- MTTP (microsomal triglyceride transfer protein)
- CPT2 (carnitine palmitoyltransferase 2)
- CEL (carboxyl ester lipase)
- PNLIP (pancreatic lipase)
- CETP (cholesteryl ester transfer protein)
- PNPLA4 (patatin like domain 4, phospholipase and triacylglycerol lipase)
- MOGAT1 (monoacylglycerol O-acyltransferase 1)
- CD36 (CD36 molecule (CD36 blood group))
- LIPE (lipase E, hormone sensitive type)
- DGAT1 (diacylglycerol O-acyltransferase 1)
- LIPG (lipase G, endothelial type)
- APOA5 (apolipoprotein A5)
- CPT1B (carnitine palmitoyltransferase 1B)
- LIPC (lipase C, hepatic type)
- MOGAT3 (monoacylglycerol O-acyltransferase 3)
- CPT1A (carnitine palmitoyltransferase 1A)
- PNLIPRP1 (pancreatic lipase related protein 1)
- APOB (apolipoprotein B)
- MGLL (monoglyceride lipase)
- SLC27A1 (solute carrier family 27 member 1)
- APOA4 (apolipoprotein A4)

Gene list: TG(24:1(15Z)/20:2n6/20:2n6)
Link: http://www.hmdb.ca/metabolites/HMDB52192
